Organism: Danio rerio
Source: FishEnrichr library GO Biological Process 2018
Set type: genes annotated to a Gene Ontology biological process

Genes (51):
acvr2aa, acvr2ba, adarb1a, aldh1l1, arl6ip1, atp6v0a1a, bmp5, capzb, cdh2, colec11, dmxl2, eif3ba, fgf3, gdnfa, glrx2, gria2a, hdac4, hmgcrb, kbtbd8, masp1, med12, mych, myf5, ocrl, pard3ab,
prdm1a, radil, rcc2, rgs2, rtf1, sema3c, sema3d, sema3e, sema3g, sema3h, sema4c, sema4d, sema4e, sema5a, sema6bb, sema6cb, sema6d, si:ch211-113g11, si:dkey-49n23, smarca4a, sox10, tapt1b, tncb, vgll2a, zic2a,
zic2b

Gene set: neural crest cell development (GO:0014032)
